Organism: Homo sapiens
Source: miEAA, GO Annotations mature

microRNAs (1):
- hsa-miR-361-5p

microRNA set: regulation of tumor necrosis factor production (GO:0032680)
